microRNA set: LOC387646
Species: Homo sapiens
Database: miEAA, NPInter mature

microRNAs (4):
- hsa-miR-129-5p
- hsa-miR-143-3p
- hsa-miR-4770
- hsa-miR-6088
